Organism: Homo sapiens
Source: Rat Genome Database disease ontology annotations
Evidence codes: ISS sequence or structural similarity

Genes annotated directly (1):
- FGL2 (fibrinogen like 2): ISS from MouseDO

Disease: autoimmune glomerulonephritis
An autoimmune disease of urogenital tract that is located in the renal glomerulus.
Identifier: DOID:0040094
Parent terms: is a autoimmune disease of urogenital tract
